Organism: Gallus gallus
Source: Gene Ontology annotations
Aspect: biological process
Evidence codes: IEA electronic annotation

Genes annotated directly: involved in, IEA (8):
CDK5RAP3 CHD5 HEXIM1 PDCD5 RPL23 RPL37 RPS20 SMARCA4

Further genes annotated to more specific terms (13):
ATR, MYC, SPRED1, ZNF385A, TP53BP1, MSX1, DDX5, EEF1E1, ANKRD1, ING4, ATM, RPS7, PLA2R1

GO term: positive regulation of signal transduction by p53 class mediator
Any process that activates or increases the frequency, rate or extent of signal transduction by p53 class mediator.
Identifier: GO:1901798
Synonyms: up regulation of signal transduction by p53 class mediator; up-regulation of signal transduction by p53 class mediator; upregulation of signal transduction by p53 class mediator
Parent terms: is a regulation of signal transduction by p53 class mediator; is a positive regulation of intracellular signal transduction
Regulates: positively regulates signal transduction by p53 class mediator
Child terms with annotated genes: positive regulation of DNA damage response, signal transduction by p53 class mediator (9); positive regulation of intrinsic apoptotic signaling pathway by p53 class mediator (4)
